SPATC1 (Homo sapiens): relations recorded in curated interaction databases

SPATC1 interacts with CDC20 (BioGRID/HPRD) [PMID 15280373]; CDC27 (BioGRID) [PMID 15280373]; RNF123 (BioGRID) [PMID 29676528]; TUBG1 (BioGRID/HPRD) [PMID 15280373].